# vacuole fusion

Organism: Drosophila melanogaster
Source: Gene Ontology annotations
Aspect: biological process
Evidence codes: IBA biological aspect of ancestor

Merging of two or more vacuoles, or of vacuoles and vesicles within a cell to form a single larger vacuole.

Genes annotated directly (1):
- Vps39 (Vacuolar protein sorting 39): involved in, IBA

Further genes annotated to more specific terms (2):
- Vps16A (Vacuolar protein sorting 16A)
- Ykt6 (YKT6 v-SNARE)

Identifier: GO:0097576
Parent terms: is a vacuole organization; is a organelle fusion
Child terms with annotated genes: vacuole fusion, non-autophagic (2)
